# defense response to bacterium

Organism: Rattus norvegicus
Source: Gene Ontology annotations
Aspect: biological process
Evidence codes: IBA biological aspect of ancestor; IDA direct assay; IEA electronic annotation; IEP expression pattern; ISO sequence orthology; ISS sequence or structural similarity; TAS traceable author statement

Reactions triggered in response to the presence of a bacterium that act to protect the cell or organism.

Genes annotated directly (19):
- Abo3 (histo-blood group ABO system transferase 3): involved in, IEP PMID:11842091
- Bpi (bactericidal/permeability-increasing protein): involved in, IDA PMID:11445707
- Camp (cathelicidin antimicrobial peptide): acts upstream of or within, ISO | involved in, IEA
- Casp7 (caspase 7): acts upstream of, ISO
- Ccr5 (C-C motif chemokine receptor 5): involved in, IEP PMID:9670989
- Defa5 (defensin alpha 5): involved in, TAS PMID:7594610
- Defb14 (defensin beta 14): acts upstream of or within, ISO | involved in, IBA; IEA
- Defb3 (beta-defensin 3): involved in, IBA; IEA
- Defb4 (defensin beta 4): acts upstream of or within, ISO | involved in, IBA; IEA
- Defb5 (defensin beta 5): acts upstream of or within, ISO | involved in, IBA; IEA
- Gsdma (gasdermin A): involved in, IBA; IEA; ISO
- Isg15 (ISG15 ubiquitin-like modifier): involved in, IBA; IEA; ISO
- Mpeg1 (macrophage expressed 1): involved in, ISS; IBA; ISO
- Naip6 (NLR family, apoptosis inhibitory protein 6): involved in, IBA; ISO
- Nlrc4 (NLR family, CARD domain containing 4): involved in, ISS; IBA; IEA; ISO
- Nod1 (nucleotide-binding oligomerization domain containing 1): involved in, IBA; IEA; ISO
- Nos2 (nitric oxide synthase 2): acts upstream of or within, ISO | involved in, ISS; IBA; IEA; ISO
- Slc11a1 (solute carrier family 11 member 1): acts upstream of or within, ISO | involved in, ISO
- Spn (sialophorin): acts upstream of or within, ISO | involved in, IBA

Genes annotated directly: acts upstream of or within, ISO (37):
Adamts4 Cd209d Tnf Defa31 Hamp Clec4d Nlrp1a Notch2 Tnfrsf1a Defb1 Fcgr1a Clec4e Aicda Spon2 Rag2 Ncf1 Defb2 Ifna1 Muc5b Mmp7 Plac8 Defa3 Bcl3 Fcer1g Lyst
Il10 Irf8 Ifnb1 Rbpj Slamf9 Ifng Tmf1 Gimap6 Slamf8 AABR07028902.1 Adamts5 Lgals4

Genes annotated directly: involved in, ISS; ISO (11):
Akirin2 Gbp2 Irgm Mavs Nagk Prkcd Rab1a Rbck1 Sharpin Syk Wfdc12

Genes annotated directly: involved in, IEA (27):
Defa24, Defa6, Defa8, Defa9, Defal1, Defb19, Defb21, Defb22, Defb23, Defb26, Defb27, Defb28, Defb34, Defb36, Defb42, Defb44, Defb47, Defb49, Leap2, Lyc2, Lyg2, Lyzl1, Ngp, Pycard, Rab14,
Romo1, Stath

Genes annotated directly: involved in, IEA; ISO (17):
- Ankrd17 (ankyrin repeat domain 17)
- Dhx15 (DEAH-box helicase 15)
- Elane (elastase, neutrophil expressed)
- Gbp4 (guanylate binding protein 4)
- Gbp5 (guanylate binding protein 5)
- Gbp7 (guanylate binding protein 7)
- Lyzl6 (lysozyme-like 6)
- Map3k7 (mitogen activated protein kinase kinase kinase 7)
- Myd88 (MYD88, innate immune signal transduction adaptor)
- Nod2 (nucleotide-binding oligomerization domain containing 2)
- Ripk2 (receptor-interacting serine-threonine kinase 2)
- Rnf213 (ring finger protein 213)
- Rnf31 (ring finger protein 31)
- S100a14 (S100 calcium binding protein A14)
- Slc9a9 (solute carrier family 9 member A9)
- Stab1 (stabilin 1)
- Tab2 (TGF-beta activated kinase 1/MAP3K7 binding protein 2)

Genes annotated directly: involved in, ISO (23):
Anxa3, Casp1, Casp4, Colec12, Cxcl13, Fcer2, Fpr2, Gbp1, Gzmb, Ifne, Ikbkg, LOC102553861, Lpo, Lyz2, Mill1, Nr1h4, Shc1, Stab2, Tab3, Trem2, Xiap, Zg16b, Znfx1

Genes annotated directly: involved in, IBA (9):
- Chga (chromogranin A)
- Defb17 (defensin beta 17)
- Defb33 (defensin beta 33)
- Epx (eosinophil peroxidase)
- Gsdmc (gasdermin C)
- Gsdmdl1 (gasdermin D like 1)
- Mpo (myeloperoxidase)
- Naip5 (NLR family, apoptosis inhibitory protein 5)
- Pfpl (pore forming protein-like)

Genes annotated directly: involved in, ISS; IEA; ISO (4):
- Lcn2 (lipocalin 2)
- Eppin (epididymal peptidase inhibitor)
- Slc30a1 (solute carrier family 30 member 1)
- Cebpb (CCAAT/enhancer binding protein beta)

Shown not to apply (1):
- Lyzl4 (lysozyme-like 4): involved in, ISS; ISO

Further genes annotated to more specific terms (164):
Defb11 Defb10 Jchain Semg1 Mr1 Scd Tlr9 Bpifa5 Reg3b Ctsg Peli3 Wfdc2 Drosha Sprr2a Mirlet7b Rnase1 Wfdc16 Hmgb2l2 Rnase17 Rnase9 Reg3g Seh1l Muc19 Pglyrp4 Tirap
Gbp6-ps3 Cst11 Nfkbiz Rnase10 Rnase1l2 Wap RGD1306474 Cd36l1 Bpifc ENSRNOG00000070986 Cd160 Lalba Ssc5d Rasgrp4 Tnfrsf14 Pla2g6 Ltf Defb9 Trem1 Il27ra P2rx7 Hmgb1 Defb39 Il17a H3c15
Serpine1 Il7r Igg-2a Wfdc9 Slpi Ear1 Prkd1 Rnase6 Il33 Il12b Acp5 Rnase12 Rnase1l1 H2bc4 Gsdmd Tlr2 Fgb Wfdc3 Il12a Marchf2 Abcc1 Wfdc21 Fga Hist3h2ba Ppp1r11
Umod Pglyrp3 Defb20 Pld1 Klk7 Fgr Defb105a Mbl2 Scnn1b Adgrb1 LOC100361866 Wfdc18 Pla2g2a Mbl1 Klrk1 Ear1l1 Myo1f LOC120097727 Gpr15lg H2bcl2 LOC134485743 Rnase3 Igh-6 Tbk1 Tf
Nlrp3 Nfkb1 Dmbt1 Hist1h2bo Trem3 Cd4 Np4 Tfeb LOC134486712 Lta Dao Tnfaip8 Cd36 Klk5 Il17f Sting1 Il23a Il18 Nlrp6 Bpifa1 Zg16 H3c13 Pcyox1l Tlr6 Slc15a2
C5ar1 Wfdc15b Card9 Lbp Epha2 Tnfsf8 Havcr2 H2bc6 Pglyrp2 Tlr4 Hist1h2bg Wfdc10a H2bcl1 Hck Ratnp-3b Hmgb2l1 Il22ra1 Defb105b Fau Tslp Lyg1 Lce3e Hmgb2 Defb24 Aqp1
Tusc2 Adam17 Rnase4 Wfdc5 Hist1h2bq Defb38 Rarres2 Cxcl6 Rnase13 Pglyrp1 Lypd8 Optn Defb37 Il1b

Identifier: GO:0042742
Synonyms: defence response to bacteria; defence response to bacterium; defense response to bacteria
Parent terms: is a defense response; is a response to bacterium
Child terms with annotated genes: induced systemic resistance (1); antibacterial humoral response (57); defense response to Gram-negative bacterium (86); defense response to Gram-positive bacterium (126); male-specific defense response to bacterium (1); neutrophil-mediated killing of bacterium (12); antibacterial innate immune response (23)
